Organism: Homo sapiens
Source: Harmonizome dataset HMDB Metabolites of Enzymes
Set type: metabolite
Association: protein-metabolite associations by manual literature curation
Measurement: association by literature curation

Genes (34):
- MOGAT1 (monoacylglycerol O-acyltransferase 1)
- LIPE (lipase E, hormone sensitive type)
- LIPG (lipase G, endothelial type)
- PNPLA4 (patatin like domain 4, phospholipase and triacylglycerol lipase)
- LIPA (lipase A, lysosomal acid type)
- CPT1A (carnitine palmitoyltransferase 1A)
- APOE (apolipoprotein E)
- MGLL (monoglyceride lipase)
- DGAT2 (diacylglycerol O-acyltransferase 2)
- CD36 (CD36 molecule (CD36 blood group))
- MOGAT2 (monoacylglycerol O-acyltransferase 2)
- CES1 (carboxylesterase 1)
- SLC27A1 (solute carrier family 27 member 1)
- LPL (lipoprotein lipase)
- APOC3 (apolipoprotein C3)
- APOA4 (apolipoprotein A4)
- LIPC (lipase C, hepatic type)
- DGAT1 (diacylglycerol O-acyltransferase 1)
- PNLIPRP2 (pancreatic lipase related protein 2 (gene/pseudogene))
- APOA5 (apolipoprotein A5)
- APOA1 (apolipoprotein A1)
- APOB (apolipoprotein B)
- CEL (carboxyl ester lipase)
- PLB1 (phospholipase B1)
- LIPF (lipase F, gastric type)
- PNPLA3 (patatin like domain 3, 1-acylglycerol-3-phosphate O-acyltransferase)
- MOGAT3 (monoacylglycerol O-acyltransferase 3)
- CPT1B (carnitine palmitoyltransferase 1B)
- P4HB (prolyl 4-hydroxylase subunit beta)
- PNLIP (pancreatic lipase)
- PNLIPRP1 (pancreatic lipase related protein 1)
- CPT2 (carnitine palmitoyltransferase 2)
- MTTP (microsomal triglyceride transfer protein)
- CETP (cholesteryl ester transfer protein)

Gene list: TG(22:4(7Z,10Z,13Z,16Z)/15:0/18:4(6Z,9Z,12Z,15Z))
Link: http://www.hmdb.ca/metabolites/HMDB54652
